protein secretion
Arabidopsis thaliana, Gene Ontology annotations

The controlled release of proteins from a cell.

Identifier: GO:0009306
Parent terms: is a protein transport; is a secretion by cell; is a establishment of protein localization to extracellular region; is a protein localization to extracellular region
Aspect: biological process
Evidence codes: IBA biological aspect of ancestor; IDA direct assay; IEA electronic annotation; IGI genetic interaction; IMP mutant phenotype

Genes annotated directly (8):
- SHD (Chaperone protein htpG family protein): acts upstream of or within, IDA PMID:17059403
- emb2410 (embryo defective 2410): involved in, IEA
- SYTB (Calcium-dependent lipid-binding (CaLB domain) family protein): acts upstream of or within, IMP PMID:22140429
- AT1G09330 (golgi apparatus membrane protein-like protein ECHIDNA protein): involved in, IMP PMID:21512130; IBA
- SECE1 (secE/sec61-gamma protein transport protein): involved in, IEA
- SYP43 (syntaxin of plants 43): acts upstream of or within, IGI with SYP42 PMID:22307646
- SYP42 (syntaxin of plants 42): acts upstream of or within, IGI with SYP43 PMID:22307646
- AT5G20165 (kish-A-like protein): involved in, IBA
